Organism: Homo sapiens
Source: Enrichr library Rummagene signatures
Set type: gene sets mined from supplementary tables of open-access papers
Resource: https://rummagene.com/

Labelled down (232):
ACADVL, ACIN1, ADA, AGTPBP1, AHCY, AHNAK, AIP, AK2, ALDH2, ALDOA, ANP32A, ANP32CP, ANPEP, APEH, APIP, ARFGAP2, ARHGDIB, ARPC4, ARSB, ASH1L, ATRN, ATXN2L, B2M, BAG6, BCLAF1,
BLMH, BPI, CALM1, CAPG, CAT, CD163, CHCHD2, CHCHD2P9, CHI3L1, CNBP, COA4, COX17, COX7A2, COX7A2P2, CPSF7, CRIP1, CSRP1, CSTB, CSTF2, CTSB, CTSD, CTSS, CUX1, CYB5B, DBI,
DCTPP1, DDAH2, DDB1, DDX6, DEFA5, DENND1A, DFFA, DIAPH2, DNAJC9, DUT, EEF1B2, EEF1G, EHBP1L1, EIF2S2, EIF4B, ENO1, EPS15L1, EWSR1, FASN, FBP1, FBP2, FCER1G, FDPS, FHIP2A, FKBP1A,
FKBP1C, FKBP3, FUS, FYB1, G3BP2, GGCT, GLO1, GLRX, GOLGB1, GPX1, GSR, GSS, GSTP1, HCLS1, HDGFL2, HES1, HINT1, HLA-DRA, HLA-DRB1, HLA-DRB3, HLA-DRB4, HLA-DRB5, HMGN2, HNRNPA0, HNRNPA1,
HNRNPA1L2, HNRNPA1L3, HNRNPA3, HNRNPDL, HOMER3, HPRT1, HSPA8, IL2RG, INPP5D, JPT1, KCNAB2, KHSRP, KTN1, LAP3, LASP1, LDHB, LEMD2, LIPA, LMNA, MANBA, MARCKS, MICALL1, MKI67, MRPS35, MSL1,
MTDH, MYO5A, NAGK, NAIP, NBR1, NMT1, NPEPPS, NRBP1, NUCLEOLIN, NUDC, NUDCD2, NUDT21, NUDT5, NUP214, PAFAH1B2, PAICS, PARP1, PCNP, PCYT2, PDCD5, PDPK1, PDPK2P, PEBP1, PEPD, PGAM1,
PGAM4, PGLS, PKN1, PLCG2, PLRG1, PNN, PPIA, PPIL1, PPP1R14B, PPP6R1, PPT1, PRAM1, PRRC2A, PSIP1, PSMA3, PSME2, PTMA, PYGB, QKI, RAB18, RAB1A, RAB1B, RAB1C, RAB5C, RAB7A,
RALB, RAP1A, RBM3, RHOA, RPA2, RPL13, RPL36A, RPL36AL, RPS10, RPS14, RPS19, RRBP1, RRM2, S100A9, SAFB, SEPTIN9, SERBP1, SERPINB2, SET, SETSIP, SF1, SF3A2, SF3B4, SFSWAP, SHOC2,
SMARCA2, SMARCE1, SMIM24, SOD1, SPN, SQOR, SRGN, SRSF2, STAMBP, STMN1, STMN2, STX11, TCEA1, TERF2IP, THRAP3, TMSB4X, TOLLIP, TPI1, TPP2, TRA2B, TRAFD1, TRIR, TXLNA, U2AF2, UBAP2L,
UBR5, VAMP8, VASP, ZC3H4, ZNF185, ZNF830, ZRANB2

Gene list: PMC7780017-CAS-112-133-s006.xlsx-Down-Gene Name
Study: PMC7780017
